# zip-8 (bZIP transcription factor 8)

Organism: Caenorhabditis elegans
Source: TransmiR v3, ChIP-seq

Level 1: binding at a predicted promoter (7):
- cel-mir-35
- cel-mir-39
- cel-mir-40
- cel-mir-37
- cel-mir-41
- cel-mir-38
- cel-mir-36
